QKI (Homo sapiens): relations recorded in curated interaction databases

QKI interacts with AATF (BioGRID) [PMID 31363146]; ABCF3 (BioGRID) [PMID 33961781]; ACTR8 (BioGRID) [PMID 33961781]; AKAP1 (BioGRID) [PMID 33961781]; ALG13 (BioGRID) [PMID 34133714]; ANKHD1 (BioGRID) [PMID 34133714]; ANKLE2 (BioGRID) [PMID 33961781]; ANKS1A (BioGRID) [PMID 33961781]; ANKS6 (BioGRID) [PMID 33961781]; AP5B1 (BioGRID) [PMID 33961781]; APAF1 (BioGRID) [PMID 33961781]; APEX1 (BioGRID) [PMID 28986522]; APOL2 (BioGRID) [PMID 33961781]; APP (BioGRID) [PMID 21832049]; ARGLU1 (IntAct) [PMID 30698747]; ATE1 (IntAct/BioGRID) [PMID 28514442, 33961781]; ATXN1 (IntAct/BioGRID) [PMID 23275563]; BAG1 (BioGRID) [PMID 33961781]; BAG2 (BioGRID) [PMID 25852190, 33961781]; BAG4 (BioGRID) [PMID 34133714]; BANP (BioGRID) [PMID 33961781]; BCAR1 (IntAct) [PMID 28007913]; BCAS2 (BioGRID) [PMID 34133714]; BCL10 (IntAct) [PMID 31774199]; BRD4 (BioGRID) [PMID 35987950].
QKI interacts with BUB1 (BioGRID) [PMID 33961781]; C8orf82 (BioGRID) [PMID 32877691]; CALD1 (BioGRID) [PMID 34133714]; CAMK1 (BioGRID) [PMID 33961781]; CAMKK2 (BioGRID) [PMID 33961781]; CARM1 (IntAct/BioGRID) [PMID 23455924]; CCDC59 (BioGRID) [PMID 34133714]; CCND3 (BioGRID) [PMID 30217970]; CCT3 (BioGRID) [PMID 25852190]; CCT6A (BioGRID) [PMID 25852190]; CDKN2D (BioGRID) [PMID 30217970]; CDV3 (BioGRID) [PMID 22939629]; CELF1 (BioGRID) [PMID 29395067, 33961781]; CENPM (BioGRID) [PMID 33961781]; CENPV (BioGRID) [PMID 33961781]; CFAP410 (BioGRID) [PMID 33961781]; CHTF18 (BioGRID) [PMID 33961781]; CHUK (BioGRID) [PMID 33961781]; CLTCL1 (BioGRID) [PMID 33961781]; COASY (BioGRID) [PMID 33961781]; CORO7 (BioGRID) [PMID 33961781]; CPSF7 (BioGRID) [PMID 34133714]; CXXC1 (BioGRID) [PMID 33961781]; CYB5B (BioGRID) [PMID 33961781]; CYB5R1 (BioGRID) [PMID 33961781].
QKI interacts with CYP1A1 (BioGRID) [PMID 26186194]; DAZ1 (IntAct/BioGRID) [PMID 12511597]; DAZ4 (HPRD) [PMID 12511597]; DCAF4 (BioGRID) [PMID 37689310]; DDRGK1 (BioGRID) [PMID 32807901]; DEPP1 (IntAct/BioGRID/HPRD) [PMID 16713569]; DGKH (BioGRID) [PMID 33961781]; DIS3 (BioGRID) [PMID 33961781]; DMRTB1 (BioGRID) [PMID 30217970, 34133714]; DNAJB5 (BioGRID) [PMID 33961781]; DNAJC2 (BioGRID) [PMID 33961781]; DOT1L (BioGRID) [PMID 35850772]; DSCC1 (BioGRID) [PMID 33961781]; DUSP14 (BioGRID) [PMID 28675297]; DUSP22 (BioGRID) [PMID 27432908]; DUSP4 (BioGRID) [PMID 27432908]; DUSP9 (BioGRID) [PMID 33961781]; DVL2 (BioGRID) [PMID 33961781]; DYNC2H1 (BioGRID) [PMID 33961781]; DYNC2LI1 (BioGRID) [PMID 33961781]; EDRF1 (BioGRID) [PMID 33961781]; EIF2AK2 (BioGRID) [PMID 33961781]; EIF4ENIF1 (BioGRID) [PMID 34133714]; ELAVL1 (BioGRID) [PMID 19322201, 29395067]; ELAVL2 (BioGRID) [PMID 33961781].
QKI interacts with ELF2 (BioGRID) [PMID 33961781]; ERCC6L (BioGRID) [PMID 33961781]; ESR2 (BioGRID) [PMID 29509190]; EWSR1 (BioGRID) [PMID 24999758]; FAM120A (BioGRID) [PMID 33961781]; FANCA (BioGRID) [PMID 33961781]; FBXO7 (BioGRID) [PMID 27503909, 33961781]; FBXW11 (IntAct/BioGRID) [PMID 28514442, 33961781]; FHL3 (BioGRID) [PMID 30217970]; FIGNL1 (BioGRID) [PMID 33961781]; FKBP2 (BioGRID) [PMID 35831314]; FKBP5 (BioGRID) [PMID 33961781]; FN1 (IntAct/BioGRID) [PMID 19738201]; FOXF2 (BioGRID) [PMID 33961781]; FOXK2 (BioGRID) [PMID 33961781]; FOXP4 (BioGRID) [PMID 33961781]; FUBP3 (IntAct/BioGRID/HPRD) [PMID 16713569, 21516116, 25416956, 31515488]; FZR1 (BioGRID) [PMID 33306668]; GAK (BioGRID) [PMID 33961781]; GAPDH (BioGRID) [PMID 25852190]; GATA3 (IntAct/BioGRID) [PMID 35140242]; GMEB1 (BioGRID) [PMID 33961781]; GRIPAP1 (BioGRID) [PMID 33961781]; GUCY1B1 (BioGRID) [PMID 33961781]; HAUS6 (BioGRID) [PMID 33961781].
QKI interacts with HAUS7 (BioGRID) [PMID 33961781]; HCLS1 (IntAct/BioGRID/HPRD) [PMID 16713569]; HDLBP (BioGRID) [PMID 33961781]; HELLS (BioGRID) [PMID 33961781]; HERC4 (BioGRID) [PMID 33961781]; HLCS (IntAct) [PMID 35914814]; HNRNPA1 (BioGRID) [PMID 34079125]; HNRNPC (BioGRID) [PMID 33961781]; HNRNPCL1 (BioGRID) [PMID 33961781]; HNRNPCL2 (BioGRID) [PMID 33961781]; HNRNPH2 (IntAct/BioGRID) [PMID 22365833]; HNRNPK (IntAct/BioGRID/HPRD) [PMID 16189514, 16713569, 25416956, 29892012, 31515488, 32296183 and 1 more]; HNRNPL (BioGRID) [PMID 35271311]; HNRNPLL (IntAct/BioGRID) [PMID 25416956, 28514442, 33961781, 34133714]; HNRNPUL2 (BioGRID) [PMID 33961781]; HSP90AA1 (BioGRID) [PMID 22939624]; HSPA14 (BioGRID) [PMID 33961781]; HSPA1A (BioGRID) [PMID 33961781]; HSPA1B (BioGRID) [PMID 33961781]; HSPA2 (BioGRID) [PMID 33961781]; HSPA7 (BioGRID) [PMID 33961781]; HSPA8 (BioGRID) [PMID 32687490, 33961781]; HYPK (BioGRID) [PMID 23272104]; IFT140 (BioGRID) [PMID 33961781]; IFT22 (BioGRID) [PMID 33961781].
QKI interacts with IGF2BP1 (IntAct/BioGRID) [PMID 19029303, 35271311]; IKBKB (BioGRID) [PMID 33961781]; IKBKG (BioGRID) [PMID 33961781]; IL7 (BioGRID) [PMID 33961781]; IL7R (BioGRID) [PMID 23151878]; INTS3 (BioGRID) [PMID 33961781]; IRF2BP1 (BioGRID) [PMID 33961781]; KIF11 (BioGRID) [PMID 33961781]; KIF16B (BioGRID) [PMID 33961781]; KIF1A (BioGRID) [PMID 33961781]; KIF21B (BioGRID) [PMID 34133714]; KIF22 (BioGRID) [PMID 33961781]; LIG3 (BioGRID) [PMID 33961781]; LIN28A (IntAct) [PMID 34816099]; LMBR1L (BioGRID) [PMID 31073040]; LRCH2 (BioGRID) [PMID 33961781]; LSM3 (BioGRID) [PMID 30217970]; LSM5 (BioGRID) [PMID 34133714]; MALT1 (IntAct) [PMID 31774199]; MAPK14 (BioGRID) [PMID 26186194, 28514442, 33961781]; MAPK8 (BioGRID) [PMID 33961781]; MAPKAPK2 (BioGRID) [PMID 33961781]; MAPKAPK3 (BioGRID) [PMID 26186194, 28514442, 33961781]; MAPRE2 (BioGRID) [PMID 33961781]; MAPT (IntAct) [PMID 35063084].
QKI interacts with MASTL (BioGRID) [PMID 33961781]; MBNL1 (BioGRID) [PMID 34133714]; MBNL2 (BioGRID) [PMID 34133714]; MED1 (BioGRID) [PMID 20133760]; MED10 (BioGRID) [PMID 20133760]; MED12 (BioGRID) [PMID 20133760]; MED13 (BioGRID) [PMID 20133760]; MED14 (BioGRID) [PMID 20133760]; MED15 (BioGRID) [PMID 20133760]; MED16 (BioGRID) [PMID 20133760]; MED17 (BioGRID) [PMID 20133760]; MED23 (BioGRID) [PMID 20133760]; MED24 (BioGRID) [PMID 20133760]; MED25 (BioGRID) [PMID 20133760]; MED26 (BioGRID) [PMID 20133760]; MED27 (BioGRID) [PMID 20133760]; MED29 (BioGRID) [PMID 20133760]; MED31 (BioGRID) [PMID 20133760]; MED4 (BioGRID) [PMID 20133760]; MELK (BioGRID) [PMID 33961781]; MEN1 (BioGRID) [PMID 35850772]; METTL15 (BioGRID) [PMID 33961781]; MFF (BioGRID) [PMID 33961781]; MIR141 (BioGRID) [PMID 28431233]; MIR19B2 (BioGRID) [PMID 28431233].
QKI interacts with MIR200A (BioGRID) [PMID 28431233]; MIR34B (BioGRID) [PMID 28431233]; MIR34C (BioGRID) [PMID 28431233]; MPP2 (BioGRID) [PMID 33961781]; MRE11 (BioGRID) [PMID 33961781]; MRPL44 (BioGRID) [PMID 34133714]; MSI2 (BioGRID) [PMID 34133714]; MTFR1L (BioGRID) [PMID 33961781]; MYC (BioGRID) [PMID 35013218]; MYCN (BioGRID) [PMID 35013218]; NABP1 (IntAct/BioGRID) [PMID 25416956]; NAV1 (BioGRID) [PMID 33961781]; NBEAL2 (IntAct) [PMID 29187380]; NBN (BioGRID) [PMID 33961781]; NCAPG (BioGRID) [PMID 33961781]; NCOA2 (BioGRID) [PMID 33961781]; NDUFA7 (BioGRID) [PMID 22939629]; NEIL3 (BioGRID) [PMID 35031058]; NIP7 (BioGRID) [PMID 34133714]; NR3C1 (BioGRID) [PMID 33961781]; NTRK1 (BioGRID) [PMID 25921289]; NXF1 (BioGRID) [PMID 34133714]; OGA (BioGRID) [PMID 33961781]; OIP5 (BioGRID) [PMID 26186194, 33961781]; OPTN (IntAct) [PMID 32814053].
QKI interacts with ORC5 (BioGRID) [PMID 33961781]; OXSR1 (BioGRID) [PMID 33961781]; PAPOLG (BioGRID) [PMID 33961781]; PAX9 (IntAct/BioGRID) [PMID 35140242]; PCBP1 (IntAct/BioGRID/HPRD) [PMID 16713569]; PCBP2 (IntAct/BioGRID/HPRD) [PMID 16713569, 34133714]; PCBP3 (BioGRID) [PMID 34133714]; PCBP4 (IntAct/BioGRID/HPRD) [PMID 16713569]; PCGF5 (BioGRID) [PMID 34133714]; PCGF6 (BioGRID) [PMID 33961781]; PDXDC1 (BioGRID) [PMID 33961781]; PEX6 (BioGRID) [PMID 33961781]; PIAS1 (BioGRID) [PMID 30217970]; PMVK (BioGRID) [PMID 33961781]; POGK (BioGRID) [PMID 33961781]; POLR2A (BioGRID) [PMID 20133760]; PRKAB2 (IntAct/BioGRID) [PMID 32296183]; PRKAR2B (BioGRID) [PMID 33961781]; PRMT1 (HPRD) [PMID 12529443]; PRNP (BioGRID) [PMID 36543142]; PRPF39 (BioGRID) [PMID 34133714]; PRPF6 (BioGRID) [PMID 34133714]; PRR14 (BioGRID) [PMID 33961781]; PRR3 (BioGRID) [PMID 33961781]; PRRC2B (BioGRID) [PMID 34133714].
QKI interacts with PSMF1 (IntAct/BioGRID/HPRD) [PMID 16713569]; PTBP1 (IntAct/BioGRID/HPRD) [PMID 16713569, 22365833, 34133714]; PTBP2 (IntAct/BioGRID/HPRD) [PMID 16713569, 22365833]; PTPN13 (BioGRID) [PMID 33961781]; QRICH1 (BioGRID) [PMID 33961781]; RABL2A (BioGRID) [PMID 33961781]; RAD17 (BioGRID) [PMID 33961781]; RAD50 (BioGRID) [PMID 33961781]; RAD54L2 (BioGRID) [PMID 33961781]; RAF1 (BioGRID) [PMID 28806393, 36244648]; RALY (IntAct/BioGRID) [PMID 22365833]; RBFOX1 (IntAct/BioGRID/HPRD) [PMID 16713569]; RBFOX2 (IntAct/BioGRID/HPRD) [PMID 16713569, 22365833, 26186194, 28514442, 30217970, 33961781 and 1 more]; RBM11 (IntAct/BioGRID) [PMID 25416956]; RBM14 (IntAct/BioGRID/HPRD) [PMID 16713569]; RBM23 (IntAct/BioGRID) [PMID 22365833]; RBM42 (IntAct/BioGRID) [PMID 28514442, 34133714]; RBM45 (IntAct/BioGRID) [PMID 26979993]; RBM47 (BioGRID) [PMID 29395067]; RBM7 (BioGRID) [PMID 34133714]; RBMS1 (BioGRID) [PMID 29395067]; RBMS2 (BioGRID) [PMID 33961781]; RBMX (IntAct/BioGRID) [PMID 26186194, 28514442, 33961781]; RBPMS (IntAct/BioGRID/HPRD) [PMID 16713569, 25416956, 27107012, 30217970, 31515488, 34133714]; RGPD5 (BioGRID) [PMID 33961781].
QKI interacts with RGPD6 (BioGRID) [PMID 33961781]; RIPK1 (BioGRID) [PMID 33961781]; RNASEL (BioGRID) [PMID 33961781]; RNF138 (IntAct/BioGRID/HPRD) [PMID 16713569]; RNF43 (BioGRID) [PMID 35676246]; RPL9 (BioGRID) [PMID 34133714]; RPL9P7 (BioGRID) [PMID 34133714]; RPL9P8 (BioGRID) [PMID 34133714]; RPRD1A (BioGRID) [PMID 33961781]; RPS6KA4 (BioGRID) [PMID 33961781]; RTCA (BioGRID) [PMID 33961781]; SALL2 (BioGRID) [PMID 33961781]; SCML2 (BioGRID) [PMID 33961781]; SDR39U1 (BioGRID) [PMID 33961781]; SECISBP2 (BioGRID) [PMID 34133714]; SERF2 (IntAct/BioGRID/HPRD) [PMID 16713569]; SIX4 (BioGRID) [PMID 33961781]; SIX5 (BioGRID) [PMID 33961781]; SKP2 (BioGRID) [PMID 33961781]; SLAIN1 (BioGRID) [PMID 34133714]; SLC39A12 (IntAct/BioGRID) [PMID 28514442, 33961781]; SMG7 (BioGRID) [PMID 33961781]; SMYD4 (BioGRID) [PMID 33961781]; SNRNP27 (IntAct/BioGRID) [PMID 28514442, 33961781]; SNRNP40 (BioGRID) [PMID 37689310].
QKI interacts with SNRNP70 (BioGRID) [PMID 29802200]; SNRPA (IntAct/BioGRID) [PMID 25416956, 34133714]; SNRPC (BioGRID) [PMID 34133714]; SOX2 (BioGRID) [PMID 34732716]; SP7 (IntAct/BioGRID) [PMID 35140242]; SPG11 (BioGRID) [PMID 33961781]; STK39 (BioGRID) [PMID 33961781]; STXBP4 (BioGRID) [PMID 33961781]; SYNCRIP (IntAct/BioGRID) [PMID 28514442, 33961781]; TBC1D2B (BioGRID) [PMID 33961781]; TBCD (BioGRID) [PMID 33961781]; TBCE (BioGRID) [PMID 33961781]; TCP1 (BioGRID) [PMID 25852190]; TEX11 (BioGRID) [PMID 30217970]; TGM1 (BioGRID) [PMID 33961781]; THAP1 (IntAct/BioGRID/HPRD) [PMID 16713569]; TIAL1 (IntAct/BioGRID) [PMID 32296183]; TLE3 (BioGRID) [PMID 37689310]; TNPO1 (BioGRID) [PMID 35271311]; TNRC6A (BioGRID) [PMID 34133714]; TRIM11 (IntAct/BioGRID) [PMID 28514442, 33961781]; TRIM50 (BioGRID) [PMID 28431233]; TRIM67 (BioGRID) [PMID 36215168]; TRIP12 (BioGRID) [PMID 33961781]; TRNAU1AP (BioGRID) [PMID 34133714].
QKI interacts with TSC22D3 (BioGRID) [PMID 33961781]; TSG101 (BioGRID) [PMID 30217970]; TTF2 (BioGRID) [PMID 33961781]; TUBA1A (BioGRID) [PMID 33961781]; TUBA4A (BioGRID) [PMID 33961781]; TUBA4B (BioGRID) [PMID 33961781]; TXNL4A (BioGRID) [PMID 34133714]; U2AF2 (IntAct/BioGRID) [PMID 22365833]; UBP1 (BioGRID) [PMID 33961781]; UFL1 (BioGRID) [PMID 32807901]; UNKL (BioGRID) [PMID 34133714]; USH1C (IntAct/BioGRID/HPRD) [PMID 16713569]; USP30 (IntAct/BioGRID) [PMID 19615732]; USP4 (BioGRID) [PMID 33961781]; UTP6 (BioGRID) [PMID 33961781, 34133714]; VAC14 (IntAct/BioGRID) [PMID 28514442, 33961781]; VCAM1 (IntAct) [PMID 22623428]; WDR77 (IntAct/BioGRID) [PMID 22365833]; YTHDF1 (BioGRID) [PMID 33961781, 34133714]; YTHDF3 (BioGRID) [PMID 34133714]; YWHAG (BioGRID) [PMID 34133714]; ZACN (BioGRID) [PMID 26186194]; ZC3H10 (BioGRID) [PMID 34133714]; ZC3H11A (BioGRID) [PMID 33961781]; ZMAT5 (BioGRID) [PMID 34133714].
QKI interacts with ZNF507 (BioGRID) [PMID 33961781]; ZNG1A (BioGRID) [PMID 33961781]; ZNHIT6 (BioGRID) [PMID 33961781]; ZRANB1 (BioGRID) [PMID 35944360].